# Pituitary Neoplasms

Organism: Homo sapiens
Source: DisGeNET, all sources
Class: Neoplastic Process

Score 0.3 or more (9):
GH1, AIP, DRD2, PRL, CDKN1B, MEN1, IGF1, AGTR1, PTTG1

Score 0.1 to 0.3 (4):
RB1 HNRNPK IL6ST POMC

Score below 0.1, mostly text-mined (118):
PTTG1IP FGF2 TP53 VEGFA CDKN2A CSH1 CSH2 HMGA2 GH2 GHR KDR PPARG PTGS2 SOX2 MEG3 AHR STS BAX CCND1 BCL2 BMP4 BRAF DDR1 CCNG1 CDH1
CDH13 CDKN1A CHGA CREB1 CTNNB1 CTSB CTSL GADD45A DIO1 DIO2 ECT2 EGFR ESR1 FGFR4 GSTP1 MSH6 HMGA1 HSD11B2 IFI27 IL10 ITGB2 KISS1 KRT7 LEPR MAP2
MMP2 MMP9 MPP2 MSH2 NEUROD1 PCNA ABCB1 PIK3CA PIK3CB PIK3CD PIK3CG POU1F1 PPARA PRKAA1 PRKAA2 PRKAB1 PSMD9 CXCL12 SFRP2 SFRP4 SHH SKP2 SST SSTR1 SSTR5
STAT3 TAL1 TBXAS1 TFAP2A THRB KLF10 TIMP3 TLR4 TOP2A VDR VEGFC CXCR4 FZD6 TP63 SOCS1 DLK1 AKAP4 ASAP2 CCNB2 ESPL1 ZNRD2 SCGN SCGB1D2 DCTN6 NES
GADD45G WIF1 RAB18 SNHG1 CD274 TMED7 SCLY SPA17 WNT4 ZNF395 HDAC11 CCDC54 LRIG3 TICAM2 MIR146A MIR524 TMED7-TICAM2 H3P23

UMLS: C0032019
